Set: GPRC5C
Species: Homo sapiens
Database: Enrichr library BioPlex 2017
Set type: proteins that physically interact with the named protein or belong to its complex
Resource: http://bioplex.hms.harvard.edu/

Genes (29):
- B3GNT1
- BAG1 (BAG cochaperone 1)
- BAIAP2L1 (BAR/IMD domain containing adaptor protein 2 like 1)
- BTBD9 (BTB domain containing 9)
- C17orf75 (chromosome 17 open reading frame 75)
- CDC50B (cell division cycle 50 P4-ATPase accessory subunit B)
- FAM8A1 (family with sequence similarity 8 member A1)
- FHL2 (four and a half LIM domains 2)
- GDPD5 (glycerophosphodiester phosphodiesterase domain containing 5)
- GOLPH3 (golgi phosphoprotein 3)
- GOLPH3L (golgi phosphoprotein 3 like)
- HTR2C (5-hydroxytryptamine receptor 2C)
- IPPK (inositol-pentakisphosphate 2-kinase)
- LPAR1 (lysophosphatidic acid receptor 1)
- MIA2 (MIA SH3 domain ER export factor 2)
- NMT1 (N-myristoyltransferase 1)
- NMT2 (N-myristoyltransferase 2)
- NNT (nicotinamide nucleotide transhydrogenase)
- PCYT1A (phosphate cytidylyltransferase 1A, choline)
- PXK (PX domain containing serine/threonine kinase like)
- SLC7A1 (solute carrier family 7 member 1)
- SNX17 (sorting nexin 17)
- SPPL2B (signal peptide peptidase like 2B)
- SYNE4 (spectrin repeat containing nuclear envelope family member 4)
- TACR1 (tachykinin receptor 1)
- TMEM171 (transmembrane protein 171)
- TMEM63A (transmembrane protein 63A)
- TNFRSF1A (TNF receptor superfamily member 1A)
- VIPR2 (vasoactive intestinal peptide receptor 2)
